# type B pancreatic cell maturation (GO:0072560)

Organism: Homo sapiens
Source: miEAA, GO Annotations indirect mature

microRNAs (11):
- hsa-miR-8081
- hsa-miR-493-3p
- hsa-miR-4474-3p
- hsa-miR-627-5p
- hsa-miR-644a
- hsa-miR-4785
- hsa-miR-196a-5p
- hsa-miR-4747-5p
- hsa-miR-5196-5p
- hsa-miR-937-5p
- hsa-miR-9500
